Organism: Homo sapiens
Source: Gene Ontology annotations
Aspect: biological process
Evidence codes: IBA biological aspect of ancestor; IEA electronic annotation; IMP mutant phenotype; ISS sequence or structural similarity

Genes annotated directly (13):
- HPN (hepsin): involved in, ISS
- TMC1 (transmembrane channel like 1): involved in, IBA
- TMC2 (transmembrane channel like 2): involved in, IMP PMID:11850618; IBA
- CHRNA10 (cholinergic receptor nicotinic alpha 10 subunit): involved in, IBA
- ADGRV1 (adhesion G protein-coupled receptor V1): acts upstream of or within, ISS
- KIT (KIT proto-oncogene, receptor tyrosine kinase): involved in, ISS; IEA
- WHRN (whirlin): involved in, ISS; IEA
- PDZD7 (PDZ domain containing 7): acts upstream of or within, ISS
- KCNQ1 (potassium voltage-gated channel subfamily Q member 1): involved in, IEA
- REST (RE1 silencing transcription factor): involved in, ISS
- PTPRQ (protein tyrosine phosphatase receptor type Q): involved in, IBA
- COL11A1 (collagen type XI alpha 1 chain): involved in, IMP PMID:10889003
- MKKS (MKKS centrosomal shuttling protein): involved in, ISS

GO term: detection of mechanical stimulus involved in sensory perception of sound
The series of events involved in the perception of sound vibration in which the vibration is received and converted into a molecular signal.
Identifier: GO:0050910
Synonyms: detection of sound; hearing, sensory transduction of sound; perception of sound, detection of mechanical stimulus; perception of sound, sensory detection of mechanical stimulus; perception of sound, sensory transduction of mechanical stimulus; sensory detection of mechanical stimulus during perception of sound
Parent terms: is a nervous system process; is a detection of mechanical stimulus involved in sensory perception; part of sensory perception of sound
